Organism: Homo sapiens
Source: GeneSigDB
Tissue: Bone
Study organism: Human
Platform: affy_HG-Focus
Source paper: PMID 15802376, Table31

Genes (40):
ACTC1, ANGPTL2, AP4M1, AQP3, CA2, CCN3, CCND1, CEBPD, CHST2, CLDN4, COL16A1, CYP19A1, FADD, FGFR1, FOXO1, GABBR2, GLRX, GM2A, HEBP1, HOXD11, JUNB, KLRC1, LORICRIN, MPC1, NBL1,
NEDD9, PAK6, PDK4, PDLIM3, PMAIP1, POLD4, PRKCH, PTPRH, RAI2, RBP4, RPS6KA4, S100A9, SLC10A3, SLC25A4, SPAG4

Signature: Bone_Monroe05_42genes
Table 3. Genes Uniquely Regulated in the 4HT-treated U2OS-ER?/? Cell Line The unique 4HT-regulated genes in the U2OS-ER?/? cell line are sorted by fold change (FC). The accession number  fold regulation  SD  and P value from the microarray analysis are given.
